Organism: Homo sapiens
Source: miEAA, GO Annotations indirect mature

microRNAs (13):
- hsa-let-7b-5p
- hsa-miR-142-3p
- hsa-miR-155-5p
- hsa-miR-184
- hsa-miR-205-5p
- hsa-miR-210-3p
- hsa-miR-26b-5p
- hsa-miR-27b-3p
- hsa-miR-326
- hsa-miR-335-5p
- hsa-miR-339-5p
- hsa-miR-425-5p
- hsa-miR-671-5p

microRNA set: inositol-polyphosphate 5-phosphatase activity (GO:0004445)
